Organism: Homo sapiens
Source: miEAA, miRTarBase mature

microRNAs (42):
- hsa-miR-106b-5p
- hsa-miR-1231
- hsa-miR-124-3p
- hsa-miR-1247-5p
- hsa-miR-138-1-3p
- hsa-miR-146a-5p
- hsa-miR-146b-5p
- hsa-miR-17-5p
- hsa-miR-186-3p
- hsa-miR-20a-5p
- hsa-miR-20b-5p
- hsa-miR-21-5p
- hsa-miR-26b-5p
- hsa-miR-301a-3p
- hsa-miR-3144-5p
- hsa-miR-3191-3p
- hsa-miR-3199
- hsa-miR-371b-5p
- hsa-miR-373-5p
- hsa-miR-4251
- hsa-miR-4517
- hsa-miR-4652-5p
- hsa-miR-4667-5p
- hsa-miR-4698
- hsa-miR-4700-5p
- hsa-miR-4740-5p
- hsa-miR-519d-3p
- hsa-miR-556-5p
- hsa-miR-5583-3p
- hsa-miR-589-5p
- hsa-miR-610
- hsa-miR-616-5p
- hsa-miR-637
- hsa-miR-6729-3p
- hsa-miR-6810-5p
- hsa-miR-7153-5p
- hsa-miR-7155-5p
- hsa-miR-8052
- hsa-miR-8063
- hsa-miR-8089
- hsa-miR-92a-3p
- hsa-miR-93-5p

microRNA set: CYBRD1
